# ATOH8 (atonal bHLH transcription factor 8)

Organism: Homo sapiens
Source: ChEA3 tissue library, lymphatic
Content: genes co-expressed with the factor in samples of this tissue

Co-expressed genes (300):
ZDHHC1 ZBTB47 TDRD10 UROD ZFYVE21 ST3GAL4 CRIP2 PACSIN3 CTNNAL1 RAB3IL1 EXT2 PAM HYAL2 TRIM47 FKBP7 ME3 LAMB2 TRIP10 PTTG1IP GALNT15 SEMA4C ASB9 DYNC1I1 NTHL1 SDCBP
RNF130 GUK1 FABP4 HOXD8 KIF17 OSMR KANK3 FAM13C C8orf58 RAB2A TMEM255B CTSF RARRES2 PCGF2 GGT5 MAPRE3 C7 S100A9 TCEAL9 TRIP6 MAP3K3 CLTB ZFPM2 EVC2 ARHGEF17
ACTR1A SNCG SCYL1 ARMCX1 UQCRC1 SLC27A3 GPX4 CD81 TM9SF3 MKX DCTN2 HFM1 CLU KIF1C CTHRC1 EBF3 IRX6 RPGR HTRA1 IL17RC GNA14 FCN3 SHB TMEM59 ADAM15
E2F6 CASKIN2 TMED1 CARD10 SHANK3 ZNF467 TMEM219 ITSN1 LA16C-60H5.7 ZNF833P P3H3 CYFIP1 HS3ST2 EPHA2 NPR1 RHOC PDE2A MAP3K11 BLVRB HYI RP11-578F21.6 TNS2 SEPTIN5 GET3 SLN
C3 RRBP1 NKD2 EGFL7 S100A6 RABAC1 PRDX5 LDB2 A2M MYOZ1 ADCY4 TMEM44 RP11-146E13.5 P3H2 MFGE8 ROBO3 TAOK2 PLA2G4C ATN1 UBE2M MEIS3 FKBP8 TEX264 PRMT1 RASGEF1C
AMPH ZDHHC7 LGI4 FAIM2 VCP ASIP CRELD2 PFN4 EML1 PPIB FGF16 ZNF423 RCAN2 DEFB124 FGD5 UBXN6 RIN2 BEGAIN PALM PNPLA6 TGFBR2 IGLV8-61 RNF25 SERPINF1 SLC4A3
TH INMT-MINDY4 RP11-730G20.2 CPNE2 RADIL PLOD1 EPO LAYN RP5-874C20.8 RP11-497J7.2 ADCY6 RP11-343C2.11 FRMPD4 AMPD1 COX7A1 PABPN1L TRDN PSAP ABCA8 LGALS12 ADGRB3 ARHGEF37 VASP KCNQ4 TBX15
NOX4 CFAP46 ADM SMTN TGFB1I1 KIF26A AP2M1 ID1 RNF215 IFT140 SPMIP6 MYL2 FAM149A RNF112 GSTP1 SYN1 USHBP1 PDIA6 IGHV5-51 ZNF521 GPIHBP1 ACADVL AC002985.3 MIR1199 SLC49A3
COX7A2 PHLDB1 CIDEA ECSCR FAM229B PTPRN LRP5 MMP14 SEC23A PGC EIF2B3 FKBP9 GAL3ST1 DCTN1 AUP1 MYL6 PLS3 ATP5MF-PTCD1 C11orf52 RP11-296A16.1 STARD8 GALNT18 AAMP OPTN EBF4
ELN SEPTIN4 RGS3 NDRG4 CYYR1 TMIGD3 GALK1 CCDC124 MCF2L ASPH CNTNAP3B PCDHGC3 METTL9 RP11-793H13.10 AGFG2 LXN CADPS2 CACHD1 GEM MFN2 CHRDL1 CDKN1C ARPC4-TTLL3 KIF7 FBXO8
SGIP1 FAT4 RTN2 SPNS2 IFT122 BAIAP2 ECSIT VIT BMP6 SPAG4 PALM2AKAP2 STOML2 ADAMTSL5 ZNF282 CTTN ITPK1 MYL4 NEK11 BAD ZNF34 TSPAN9 COL4A2 FHL1 MAGI1 SPTBN1
PCDH12 TRIM63 PTPRB ITGB5 ITGB4 AMOTL2 MOCS1 CD151 HEPH DRC10 GHDC LEPR HDAC11 TTC23 PSD PTS DOCK6 TEK C1QTNF5 EPHB4 YBX3 GRIK5 HPGDS SLC44A3 CTIF
